Organism: Mus musculus
Source: miEAA, miRWalk GO mature

microRNAs (6):
mmu-miR-17-5p, mmu-miR-22-3p, mmu-miR-223-3p, mmu-miR-301b-3p, mmu-miR-30e-5p, mmu-miR-696

microRNA set: GO0010941 regulation of cell death
